# guanine salvage

Organism: Saccharomyces cerevisiae S288C
Source: Gene Ontology annotations
Aspect: biological process
Evidence codes: IGI genetic interaction; IMP mutant phenotype

Any process that generates guanine, 2-amino-6-hydroxypurine, from derivatives of it without de novo synthesis.

Genes annotated directly (1):
- AMD1 (AMP deaminase): involved in, IGI with HIS1 PMID:19635936; IGI with ADE8 PMID:19635936; IGI with AAH1 PMID:19635936; IMP PMID:19635936

Identifier: GO:0006178
Parent terms: is a purine nucleobase salvage; is a guanine biosynthetic process
